# bile acid secretion

Organism: Danio rerio
Source: Gene Ontology annotations
Aspect: biological process
Evidence codes: IMP mutant phenotype

The regulated release of bile acid, composed of any of a group of steroid carboxylic acids occurring in bile, by a cell or a tissue.

Genes annotated directly (1):
- abcb11b (ATP binding cassette subfamily B member 11b): acts upstream of or within, IMP PMID:29091294

Identifier: GO:0032782
Parent terms: is a monocarboxylic acid transport; is a acid secretion
